Organism: Homo sapiens
Source: Enrichr library Human Gene Atlas
Set type: genes expressed above or below average in a tissue or tissue sample
Resource: http://biogps.org/downloads/

Genes (292):
AATF, ABHD11, ABLIM1, ACTL6A, ACTN1, ACTN4, ADRA2C, AGRN, ANO1, APCDD1, APEH, APEX2, APOBEC3B, APOBEC3G, ARHGDIA, ASPSCR1, AUTS2, AXIN2, B4GALT5, BAMBI, BCAR3, BCL2L1, BCL7B, BCOR, BMP7,
BRD4, BTBD16, BUD31, CACNG6, CCDC120, CCDC57, CCND1, CD9, CDC6, CDK3, CDK8, CHPF, CHST14, CILP2, CLDN4, CMTM8, COL13A1, COL27A1, COL9A3, COPS6, CSF2, CTDNEP1, CTDSPL, CTNNA1, CYP24A1,
DARS1, DDX52, DHRS2, DHX37, DLGAP1-AS2, DNTTIP1, DSPP, DUS4L, DUSP6, ECT2, EDAR, EFNB1, EIF5A, ELL, EPS8L2, ETV4, ETV5, EVA1C, FAIM, FAM131C, FAM50A, FGF19, FGF3, FGFR2, FKBP4,
FLII, FLJ40504, FOSL1, GAL, GARRE1, GATAD1, GET4, GGH, GLDN, GPSM2, GSS, GTF2IRD1, HIKESHI, HIP1, HMGA1, HOXA9, HOXB3, HOXB5, HOXB6, HOXB7, HUWE1, IER3, IFRD1, IFRD2, IFT43,
INHBB, IPO7, IRAK1, ITGA3, ITGA6, ITGB4, ITGB5, ITPR3, JAG2, KDELR1, KIZ, KLHL5, KPNA2, KRT18, KRT23, KRT8, KRT81, KRT8P12, KRTAP6-3, LAMA3, LAMA5, LGR6, LIF, LIMS1, LIMS3,
LINC00479, LINC00626, LMBR1, LMNA, LOC114984, LOC144501, LOC146795, LOC153328, LOC201164, LOC285888, LOC339742, LOC342892, LOC391257, LOC440895, LOC643439, LOC645568, LOC91862, LRFN4, LRRC42, LSM5, MAPK13, MCM7, MDK, MGAT4B, MGC16291,
MIA, MICALL2, MIR503HG, MOSPD1, MPZL2, MST1R, MSX1, MYH7B, MYO1D, NET1, NFE2L3, NFRKB, NGFR, NKD1, NMT2, NOL4L, NONO, NOP16, NRF1, NSMF, NT5DC4, NTSR1, NUDT14, NUDT15, NUP42,
OBSL1, OPA3, OR51G2, OSBPL3, OXER1, PARS2, PCDH11X, PDAP1, PDGFA, PDGFB, PDLIM4, PDZD2, PER3, PHLDA2, PIMREG, PKN3, PKP3, PLEC, PLOD3, PLP2, PLPP2, POC1A, POC1B, POLR2J, POLR2J2,
POM121L12, PPFIA1, PPFIBP1, PPME1, PPP1R14C, PPP1R2, PPP1R26, PQBP1, PRKD3, PRKRIP1, PRTG, PSMD3, PSPH, PTMS, PTTG1IP, RABL3, RBP1, RHEB, RNF43, RP11-175D17.5, RTEL1, S100A3, SAE1, SCML1, SCN4B,
SFT2D3, SGPL1, SHB, SHMT2, SLC16A5, SLC1A5, SLC29A2, SLC2A3, SLC48A1, SLC52A2, SLC7A1, SLCO4A1, SLMAP, SMURF2, SOWAHA, SOX9, SPRY4, SRGAP2, SSH3, SSNA1, STAG1, STAU1, STK24, STRA6, SUV39H1,
TAF15, TAF6, TEAD4, TENM4, TEX10, TGM2, THEM6, TIMCC, TINAGL1, TLCD3A, TMEM139, TMEM163, TNS4, TOMM34, TOP2A, TP53, TPD52L2, TPRN, TRAF7, TRIM16, TRIM28, TRIM47, TRIP6, TTI1, UBA2,
UBE2S, UXS1, VAPB, WDR74, WDR81, WNT5A, WNT6, WRAP53, WWC1, XRCC3, YAP1, YES1, YKT6, ZFP36L1, ZNF213, ZNF488, ZNF648

Gene set: Colorectaladenocarcinoma
